TIGD2 (tigger transposable element derived 2)
Homo sapiens, ChEA3 tissue library, brain

Content: genes co-expressed with the factor in samples of this tissue

Co-expressed genes (300):
HSBP1P1 PRPF8 OFD1P2Y RPA2P1 SPAG5 GOLGA6L11P CTDSP2 CH17-472G23.1 RP11-359B20.1 RP11-96J19.4 AC019178.2 RP11-417N10.5 WDR59 AL078584.1 ABCD1P5 RP11-115M14.1 FTLP5 DDX27 RP11-478B9.3 RP11-216F5.1 H2BC12 TIMD4 RP11-298A10.1 ILK PXT1
AL772307.1 H2BC10 NAA50 CCL3L1 RP11-567G24.1 H2BC14 BICD2 RP11-432M8.11 RP11-447G11.1 CCNG1 AC136616.1 CCT4 H2BC11 THBS4 ALPG PLET1 H2BC8 RP11-187C18.3 CFAP299 H4C6 JARID2 OR7E26P ORM2 B3GAT3P1 H4C8
H2BC9 STARD4 TNPO1 H4C2 SLC35G3 H2BC17 H2BC13 TNRC18P3 PPP2R1B RP11-278J20.2 H3C10 RP11-432M8.9 CHRNA1 RP11-313I2.5 H2AC7 ZKSCAN4 RP11-750I4.2 VCP FOXA3 H2BC7 H3C11 DLL3 TRAF4 H3C7 H2BC5
H3C8 RP11-432M8.17 H4C11 ZNF133 RP11-321E2.10 H3C13 H4C14 H3C1 PERP CTNNB1 TAL2 RP11-735A19.2 DDX21 RP11-432M8.13 H4C13 RP11-47F1.1 RP11-321E2.13 MSTO2P H2AC16 RP11-1281K21.2 MYL12BP2 RPL36P16 CTAGE12P LINC00266-2P RP11-42D20.1
TRIM43 H2BC18 MBD3L3 USP40 DPCD PRAMEF12 NRAS PKDCC IGFBPL1 NEUROD4 SLC15A3 TCAF1P1 FGFR1 RP1-102E24.9 H2BC6 RPS23P2 SLC25A47 RP11-146F11.2 DEFB134 DAXX RP11-677O4.4 SESTD1 NF1P10 RP11-442P12.2 CIR1P1
CTD-2528L19.4 AC002310.11 CCT3 RP11-448N11.2 H2BC4 H2AC6 MICAL2 UBE2D3 ITGB1 P2RX1 RP11-404K5.2 DGLUCY IGHVII-23-1 PRDX1 FTSJ1 KRASP1 H3C6 TUBA1C CH17-118O6.4 RP11-583F24.4 NTRK1 MUSK RAD23B RP11-360D2.2 H3C2
YWHAZP7 RPL7P50 KIR2DS2 RPL29 PPP2R3A GAPDHP37 TET1 TNFSF9 MTCO1P8 MTND4LP24 CAD FAM90A27P PPP1R12BP2 TRIM71 EBF3 CD276 TBATA RBM12 GREB1L PTBP3 ST6GALNAC2 MYCLP1 RP3-508D13.1 AFAP1 RP3-466I7.1
MTERF3 TARS1 LIN28B NKX1-2 MDK XKR7 EIF4A1 H3C15 H3C14 SSR3 RPS3A RFKP1 H2AC8 RBPJP6 RP11-367J7.4 ASB6 RPP25 LMAN1 TRIM43B KRT19P1 PMEL GPHA2 LTA4H FHIP2A PAQR3
FAT1P1 BRINP3 OR7E91P LSR KDM1A ELMOD2 HSPD1 SESN3 CSDE1 TRIM28 CTD-2342N23.2 MAP2K4P1 RAB23 MOGAT1 ARL5B GPC3 CDC20 AC004967.7 CTSLP8 H4C4 FAM90A28P PRKCI MTFMT RARB RAD51AP2
ARID3B ARHGAP40 FBXO30 SDC2 TENM3 RPS11 HNRNPCP2 CTC-554D6.1 RP11-457K10.2 RNASE11 CCL1 CCDC50 GNLY POU5F1 HSP90AB4P ZNF79 MTND6P33 RP1-302G2.5 PCOLCE2 RPL7P57 SLC25A17 CSE1L NPFFR2 RP11-83M16.1 SRSF1
CTC-352P4.1 SHB VANGL1 LYVE1 FAM86JP AHCY RP11-98E6.1 RP11-24M17.5 PMAIP1 RP11-228G3.1 PITX3 HEATR1 YES1 ZNF805 TIPRL ABCE1 FAM25G CRIPTOP4 MCL1 YTHDF3 PCK2 GPR142 ZFP69 PTGES3 LIN28A
KIRREL1 SLC10A7 KRAS SUSD3 ETF1 HMGB1P24 CTD-2272D18.2 MTATP6P9 F11R PIM2 HNRNPC BUB1B RWDD3 XPOT CYP4F2 HYDIN CALR HKDC1 CTD-2021A8.2 SLC25A3 RBM46 ZNF730 ZNF890P KICS2 TAS1R2
